# XRCC6 (X-ray repair cross complementing 6)

Organism: Homo sapiens
Source: RegNetwork

Targets (2):
- ERBB2 (erb-b2 receptor tyrosine kinase 2)
- CD40 (CD40 molecule)
